Compounds and their targets, Probes & Drugs
Organism: Homo sapiens

compound 3 [PMID: 28603634]: PTGER4 (biochemical pActivity 7.41; cellular pActivity 8.63)
CR6086: PTGER4 (biochemical pActivity 7.66)
BMS-986310: PTGER4 (biochemical pActivity 8.11; cellular pActivity 8.11)
GSK726701A: PTGER4 (biochemical pActivity 8.2; cellular pActivity 7.4)
PD021165: PTGER4 (biochemical pActivity 9.66); PTGER2 (biochemical pActivity 7.78)
CHEMBL3586360: PTGER4 (cellular pActivity 4.52); PTGER2 (cellular pActivity 7.7)
OMIDENEPAG: PTGER4 (cellular pActivity 5.26); PTGER2 (agonist; biochemical pActivity 8.44; cellular pActivity 8.48; drug target)
EP4 receptor antagonist 1: PTGER4 (cellular pActivity 8.25)
TP-16: PTGER4 (cellular pActivity 8.35)
BGC-20-1531 FREE BASE: PTGER4 (cellular pActivity 8.52)
PD200921: PTGER4 (cellular pActivity 8.77)
EP4 Antagonist 14: PTGER4 (cellular pActivity 8.96)
PKUMDL_MH_1001: PTGES (biochemical pActivity 4.7); ALOX15 (allosteric modulator; biochemical pActivity 5.41)
PD243118: PTGES (biochemical pActivity 4.75)
PD219028: PTGES (biochemical pActivity 5.02)
CARNOSOL: PTGES (biochemical pActivity 5.3; cellular pActivity 5.3); PNLIP (biochemical pActivity 4.89); FDPS (biochemical pActivity 4.88)
PD219031: PTGES (biochemical pActivity 5.6)
PD219085: PTGES (biochemical pActivity 5.68)
HZ52: PTGES (biochemical pActivity 5.8; cellular pActivity 5.8); ALOX5 (biochemical pActivity 5.82; cellular pActivity 6.15)
AF3485: PTGES (biochemical pActivity 6.05)
LY-3031207: PTGES (biochemical pActivity 6.13; cellular pActivity 6.34)
PD219065: PTGES (biochemical pActivity 6.19)
DIMETHYL CELECOXIB: PTGES (biochemical pActivity 6.22)
PD230142: PTGES (biochemical pActivity 6.38)
PD119200: PTGES (biochemical pActivity 6.4); ALOX5 (biochemical pActivity 5.54; cellular pActivity 5.57)
GRC-27864: PTGES (biochemical pActivity 6.42; cellular pActivity 8.3)
PD219038: PTGES (biochemical pActivity 6.54)
PD231971: PTGES (biochemical pActivity 6.54)
PMID28627961-Compound-31: PTGES (biochemical pActivity 6.56; cellular pActivity 8.12)
Prostaglandin E2 Inhibitor 3: PTGES (biochemical pActivity 6.7)
BRP-7: PTGES (biochemical pActivity 6.7); ALOX5AP (biochemical pActivity 6.51; cellular pActivity 7.11)
PD228791: PTGES (biochemical pActivity 6.78)
PF-9184: PTGES (biochemical pActivity 7.78; cellular pActivity 6.34)
PF-4693627: PTGES (biochemical pActivity 8.52; cellular pActivity 6.75)
vipoglanstat: PTGES (biochemical pActivity 8.7)
Benzimidazole derivative 11: PTGES (biochemical pActivity 9.0)
Benzimidazole derivative 12: PTGES (biochemical pActivity 9.0)
PD243670: PTGES (cellular pActivity 5.72)
THIAMBUTOSINE: PTGES (cellular pActivity 6.43)
PD138623: PTGES (covalent; biochemical pActivity 5.7; cellular pActivity 5.7)
